Organism: Mus musculus
Source: miEAA, RNALocate mature

microRNAs (32):
mmu-let-7e-5p, mmu-miR-106a-5p, mmu-miR-124-3p, mmu-miR-125a-5p, mmu-miR-132-3p, mmu-miR-134-5p, mmu-miR-138-5p, mmu-miR-17-5p, mmu-miR-181a-1-3p, mmu-miR-182-5p, mmu-miR-191-5p, mmu-miR-192-5p, mmu-miR-19b-3p, mmu-miR-212-3p, mmu-miR-24-3p, mmu-miR-29a-3p, mmu-miR-30b-5p, mmu-miR-30c-5p, mmu-miR-324-3p, mmu-miR-328-3p, mmu-miR-342-3p, mmu-miR-361-5p, mmu-miR-382-5p, mmu-miR-384-5p, mmu-miR-434-3p,
mmu-miR-484, mmu-miR-495-3p, mmu-miR-532-5p, mmu-miR-676-3p, mmu-miR-680, mmu-miR-709, mmu-miR-9-5p

microRNA set: Axon
